Tonsil-L2-Mature IgA+ PC
Homo sapiens, Enrichr library Azimuth 2023

Set type: marker genes of a cell type
Resource: https://azimuth.hubmapconsortium.org/

Genes (9):
- CHPF (chondroitin polymerizing factor)
- FNDC3B (fibronectin type III domain containing 3B)
- ITM2C (integral membrane protein 2C)
- LINC00582 (long independently transcribed non-coding RNA 582)
- MANF (mesencephalic astrocyte derived neurotrophic factor)
- SDC1 (syndecan 1)
- SLAMF7 (SLAM family member 7)
- TENT5C (terminal nucleotidyltransferase 5C)
- TMEM45A (transmembrane protein 45A)
